Set: MP_IMPAIRED_SOCIAL_TRANSMISSION_OF_FOOD_PREFERENCE
Species: Mus musculus
Database: MSigDB 2026.2.Mm, Mammalian Phenotype Ontology
Description: defect in the ability to recall and prefer foods associated with odors recently smelled on the breath of other mice; an indicator of defects in learning and memory of olfactory cues
Exact source: MP:0002969

Members (11):
Itpr3, Syn1, Syn3, Syt4, Cacna1b, Nrep, Rasgrf1, Tbr1, Kcnab1, Hprt1, Camkk2
